# MSappapp

Organism: Caenorhabditis elegans
Source: WormBase anatomy annotations

Embryonic cell of pedigree MSappapp.

Genes expressed here (4):
- elt-6 (Transcription factor elt-6): WBPaper00004833
- hlh-1 (Myoblast determination protein 1 homolog): WBPaper00001358 | enriched, WBPaper00061340
- egl-18 (Putative transcription factor egl-18): WBPaper00004833
- efn-2 (Ephrin RBD domain-containing protein): WBPaper00044067

Genes expressed here: enriched, WBPaper00061340 (299):
T22C1.6, F19C7.8, pvf-1, W05F2.4, igcm-2, T10G3.1, lpr-2, gst-22, let-2, pqn-24, clhm-1, C12D8.21, W06A7.2, pxn-2, tag-196, sup-12, unc-98, K09A9.6, zig-7, mlc-3, lect-2, bgal-1, C27B7.7, F48F5.6, spi-4,
ikb-1, tni-1, C46G7.2, R06A10.4, mtcu-2, F21H7.3, ZK1058.9, twk-18, aqp-2, picc-1, F53F10.1, F09B9.4, C02D5.2, fbxc-27, ketn-1, sgcb-1, fbxc-24, agxt-1, C29F5.1, cor-1, tmc-2, phy-2, tmd-2, Y37D8A.2, unc-27,
F21D9.4, rsu-1, D1086.12, anmt-3, hsp-12.2, CD4.1, C07E3.9, F44B9.2, Y57G11C.40, EGAP4.1, F13D12.5, cwn-2, fkb-4, alh-8, Y71H2B.4, W03G11.3, dhs-29, ZC247.2, F21C10.7, clec-233, cpn-3, exc-5, F44E5.3, F13G3.12, F47B10.8,
pqn-48, set-30, nhl-1, twk-8, gana-1, ttr-35, R03E9.2, gpd-3, dim-1, F10A3.11, unc-95, R04B5.6, kvs-5, D2045.9, unc-82, ttr-16, W08A12.2, ZK822.1, D2063.1, T09B4.8, rpl-7A, ttn-1, syg-2, act-3, deb-1,
fkb-5, set-18, emb-9, T02D1.8, lec-5, sfxn-5, T13H5.1, cpna-2, K02D3.1, Y71F9AR.2, ncs-4, glb-8, B0379.1, T05A7.1, unc-97, mlc-1, gsnl-1, K08C7.6, calu-1, nssp-85, unc-120, acr-15, F40F8.5, cpl-1, strl-1,
Y45F10B.13, spp-10, Y9C2UA.1, F53G2.1, F19C7.3, Y73F8A.26, K08C7.7, best-23, unc-87, spv-1, tns-1, hsp-12.1, C27B7.9, zmp-1, Y56A3A.7, C48B6.9, Y69E1A.5, sup-9, D2092.4, ces-2, tnt-3, T03G6.3, T05G5.1, stn-2, tln-1,
T13C2.3, F31E3.2, dhp-2, ost-1, pck-2, ins-6, D2007.1, clik-1, unc-89, icl-1, F13G3.10, sri-11, C33D9.8, F20D6.10, F08F3.10, mxt-1, mup-2, dys-1, pat-3, atf-4, M03B6.5, nas-28, T21B6.3, txt-14, tag-278,
mai-1, tsp-15, alh-12, mig-18, mdh-1, cest-16, F42H10.3, Y55B1BR.6, fbxb-48, T05A7.13, mlc-2, ttr-36, ptr-12, nas-39, M03D4.4, R151.1, clh-1, rplp-1, mtcl-1, Y73B3A.1, fbxb-59, F37H8.5, F43B10.1, R05D7.1, F07H5.13,
ceh-13, hpo-28, pck-1, Y82E9BR.6, twk-31, gpd-2, F13H10.5, W04H10.5, F46C5.6, C51E3.9, math-4, C16B8.4, lec-2, asd-2, pfn-3, heh-1, T05A7.11, act-4, F36F2.1, pat-9, unc-54, zoo-1, pcp-5, lev-9, mig-17,
osg-1, K08E7.8, DH11.2, tag-18, myo-3, mlp-1, ZC374.2, syg-1, K11D9.3, F54D11.3, cri-2, lbp-2, K02B7.3, let-268, lin-39, lev-11, exc-15, C05D9.3, zig-10, test-1, F41B4.1, E04F6.9, gldi-9, ric-7, C48E7.6,
E01G4.3, unc-44, upb-1, gei-15, gstk-2, Y47H10A.4, sgn-1, unc-62, C08F1.11, pccb-1, nid-1, C49A1.10, pqn-42, ldh-1, pat-10, endu-1, T12D8.9, dlc-1, cpna-1, T05C12.15, unc-15, Y60A3A.21, nrf-5, pat-2, sgca-1,
F15B10.3, ceeh-2, epi-1, C05D11.5, cey-1, T22H2.4, C32E12.4, rrc-1, gly-4, K07E8.6, unc-96, unc-68, F53A3.1, unc-45, E04F6.10, M04G7.2, acs-17, gta-1, cah-5, B0310.1, srp-1, csq-1, pcyt-2.2, spp-15

Identifier: WBbt:0006469
Parent terms: is a body wall muscle cell from MS lineage; is a embryonic cell; is a VML muscle
